# Insulin Synthesis in beta-Cell

Organism: Homo sapiens
Source: Enrichr library Elsevier Pathway Collection
Set type: genes taking part in a curated pathway
Resource: http://www.transgene.ru/disease-pathways/

Genes (34):
ABCC8, ADCY8, BRAF, CPE, CREB1, EIF2AK3, EP300, ERN1, GLP1R, GNAS, HDAC1, IAPP, INS, KCNJ11, MAFA, MAP2K1, MAP2K2, MAPK1, MAPK3, NEUROD1, NNAT, PASK, PAX6, PCSK1, PCSK1N,
PCSK2, PDX1, PTBP1, RACK1, RAP1A, SCG5, SLC2A2, WFS1, XBP1
